Organism: Caenorhabditis elegans
Source: WormEnrichr library Anatomic Associations WormBase 2018
Set type: genes associated with an anatomical structure

Genes (53):
acc-1, ace-2, acr-15, acr-16, acr-18, add-1, ast-1, cam-1, cank-26, cho-1, cni-1, csk-1, dbl-1, fax-1, flp-1, flp-18, flp-22, glr-1, glr-2, gpa-14, grk-2, grld-1, inx-7, kel-8, lag-2,
lgc-58, lin-11, magi-1, msi-1, nhr-67, nmr-1, npr-4, pef-1, pept-3, pnc-1, rig-1, rig-3, rig-6, src-1, tax-6, unc-103, unc-116, unc-17, unc-29, unc-3, unc-36, unc-42, unc-6, unc-7, unc-8,
unc-9, vem-1, wrk-1

Gene list: AVAL(WBbt:0003870)
